Organism: Homo sapiens
Source: miEAA, GO Annotations indirect mature

microRNAs (606):
hsa-let-7a-3p, hsa-let-7a-5p, hsa-let-7b-3p, hsa-let-7b-5p, hsa-let-7c-5p, hsa-let-7d-5p, hsa-let-7e-5p, hsa-let-7f-1-3p, hsa-let-7f-2-3p, hsa-let-7f-5p, hsa-let-7g-5p, hsa-let-7i-5p, hsa-miR-1-3p, hsa-miR-101-3p, hsa-miR-101-5p, hsa-miR-103a-3p, hsa-miR-105-5p, hsa-miR-106a-3p, hsa-miR-106a-5p, hsa-miR-106b-3p, hsa-miR-106b-5p, hsa-miR-107, hsa-miR-10b-5p, hsa-miR-1180-3p, hsa-miR-1185-1-3p,
hsa-miR-1185-2-3p, hsa-miR-1197, hsa-miR-1207-3p, hsa-miR-1207-5p, hsa-miR-122-5p, hsa-miR-1224-5p, hsa-miR-1227-3p, hsa-miR-1228-3p, hsa-miR-1228-5p, hsa-miR-1237-3p, hsa-miR-1237-5p, hsa-miR-1238-3p, hsa-miR-124-3p, hsa-miR-1247-3p, hsa-miR-1247-5p, hsa-miR-1252-3p, hsa-miR-1253, hsa-miR-125a-5p, hsa-miR-125b-5p, hsa-miR-1264, hsa-miR-1266-3p, hsa-miR-1267, hsa-miR-127-5p, hsa-miR-1272, hsa-miR-1277-3p,
hsa-miR-1277-5p, hsa-miR-128-1-5p, hsa-miR-128-2-5p, hsa-miR-128-3p, hsa-miR-1281, hsa-miR-1283, hsa-miR-129-5p, hsa-miR-1297, hsa-miR-1299, hsa-miR-1304-3p, hsa-miR-1307-3p, hsa-miR-130a-3p, hsa-miR-130b-3p, hsa-miR-132-3p, hsa-miR-1323, hsa-miR-1324, hsa-miR-1343-3p, hsa-miR-135a-5p, hsa-miR-135b-5p, hsa-miR-136-5p, hsa-miR-137-3p, hsa-miR-138-5p, hsa-miR-139-3p, hsa-miR-139-5p, hsa-miR-140-5p,
hsa-miR-141-3p, hsa-miR-142-3p, hsa-miR-142-5p, hsa-miR-143-5p, hsa-miR-144-3p, hsa-miR-144-5p, hsa-miR-145-5p, hsa-miR-146a-5p, hsa-miR-148a-3p, hsa-miR-148b-3p, hsa-miR-153-5p, hsa-miR-155-3p, hsa-miR-155-5p, hsa-miR-15a-5p, hsa-miR-15b-5p, hsa-miR-16-5p, hsa-miR-17-3p, hsa-miR-17-5p, hsa-miR-181a-5p, hsa-miR-1827, hsa-miR-183-5p, hsa-miR-186-5p, hsa-miR-188-5p, hsa-miR-18a-5p, hsa-miR-18b-5p,
hsa-miR-1909-3p, hsa-miR-190a-3p, hsa-miR-191-5p, hsa-miR-1915-3p, hsa-miR-192-3p, hsa-miR-192-5p, hsa-miR-193a-3p, hsa-miR-195-5p, hsa-miR-196a-3p, hsa-miR-197-3p, hsa-miR-1972, hsa-miR-1976, hsa-miR-199a-5p, hsa-miR-19a-5p, hsa-miR-19b-1-5p, hsa-miR-19b-2-5p, hsa-miR-19b-3p, hsa-miR-200a-3p, hsa-miR-200a-5p, hsa-miR-200b-3p, hsa-miR-200b-5p, hsa-miR-200c-3p, hsa-miR-202-3p, hsa-miR-203a-3p, hsa-miR-203b-3p,
hsa-miR-204-5p, hsa-miR-205-5p, hsa-miR-2052, hsa-miR-206, hsa-miR-20a-5p, hsa-miR-20b-5p, hsa-miR-21-5p, hsa-miR-210-3p, hsa-miR-211-5p, hsa-miR-2115-3p, hsa-miR-212-3p, hsa-miR-214-3p, hsa-miR-215-5p, hsa-miR-216a-3p, hsa-miR-218-5p, hsa-miR-219a-5p, hsa-miR-219b-3p, hsa-miR-223-5p, hsa-miR-2276-3p, hsa-miR-2276-5p, hsa-miR-23a-5p, hsa-miR-23b-3p, hsa-miR-23b-5p, hsa-miR-24-3p, hsa-miR-25-3p,
hsa-miR-25-5p, hsa-miR-26a-5p, hsa-miR-26b-5p, hsa-miR-27a-3p, hsa-miR-27b-3p, hsa-miR-296-5p, hsa-miR-29a-5p, hsa-miR-29b-3p, hsa-miR-300, hsa-miR-301a-3p, hsa-miR-301b-3p, hsa-miR-302f, hsa-miR-3065-5p, hsa-miR-3074-3p, hsa-miR-30a-3p, hsa-miR-30a-5p, hsa-miR-30b-5p, hsa-miR-30c-5p, hsa-miR-30d-3p, hsa-miR-30d-5p, hsa-miR-30e-3p, hsa-miR-30e-5p, hsa-miR-3120-5p, hsa-miR-3122, hsa-miR-3127-3p,
hsa-miR-3133, hsa-miR-3135b, hsa-miR-3140-3p, hsa-miR-3144-5p, hsa-miR-3148, hsa-miR-3153, hsa-miR-3154, hsa-miR-3170, hsa-miR-3178, hsa-miR-3180, hsa-miR-3180-3p, hsa-miR-3184-5p, hsa-miR-3191-3p, hsa-miR-3192-3p, hsa-miR-3194-3p, hsa-miR-3196, hsa-miR-32-5p, hsa-miR-323a-3p, hsa-miR-324-5p, hsa-miR-326, hsa-miR-329-3p, hsa-miR-331-3p, hsa-miR-331-5p, hsa-miR-335-3p, hsa-miR-335-5p,
hsa-miR-338-3p, hsa-miR-338-5p, hsa-miR-339-3p, hsa-miR-342-5p, hsa-miR-34a-3p, hsa-miR-34a-5p, hsa-miR-34b-3p, hsa-miR-34c-3p, hsa-miR-34c-5p, hsa-miR-3529-3p, hsa-miR-3529-5p, hsa-miR-3609, hsa-miR-361-5p, hsa-miR-3613-3p, hsa-miR-3616-5p, hsa-miR-3619-5p, hsa-miR-362-3p, hsa-miR-363-3p, hsa-miR-3652, hsa-miR-3655, hsa-miR-3659, hsa-miR-365a-3p, hsa-miR-3661, hsa-miR-3662, hsa-miR-3666,
hsa-miR-367-3p, hsa-miR-3679-3p, hsa-miR-3681-3p, hsa-miR-3685, hsa-miR-3689a-5p, hsa-miR-3689b-5p, hsa-miR-3689d, hsa-miR-3689e, hsa-miR-3689f, hsa-miR-3690, hsa-miR-3714, hsa-miR-371a-5p, hsa-miR-372-5p, hsa-miR-374a-3p, hsa-miR-374c-3p, hsa-miR-375-3p, hsa-miR-377-5p, hsa-miR-378a-3p, hsa-miR-378b, hsa-miR-378c, hsa-miR-378d, hsa-miR-378e, hsa-miR-378f, hsa-miR-378h, hsa-miR-378i,
hsa-miR-379-5p, hsa-miR-381-3p, hsa-miR-384, hsa-miR-3910, hsa-miR-3913-5p, hsa-miR-3920, hsa-miR-3924, hsa-miR-3927-3p, hsa-miR-3929, hsa-miR-3944-5p, hsa-miR-410-3p, hsa-miR-422a, hsa-miR-423-5p, hsa-miR-424-5p, hsa-miR-425-5p, hsa-miR-4252, hsa-miR-4260, hsa-miR-4263, hsa-miR-4279, hsa-miR-4284, hsa-miR-4291, hsa-miR-4292, hsa-miR-4295, hsa-miR-431-5p, hsa-miR-4310,
hsa-miR-4328, hsa-miR-433-3p, hsa-miR-4430, hsa-miR-4436b-5p, hsa-miR-4445-5p, hsa-miR-4446-5p, hsa-miR-4451, hsa-miR-4458, hsa-miR-4463, hsa-miR-4465, hsa-miR-4469, hsa-miR-4470, hsa-miR-4478, hsa-miR-448, hsa-miR-4485-5p, hsa-miR-4488, hsa-miR-4490, hsa-miR-449a, hsa-miR-449b-5p, hsa-miR-4500, hsa-miR-4502, hsa-miR-4505, hsa-miR-450a-1-3p, hsa-miR-450a-2-3p, hsa-miR-450b-3p,
hsa-miR-4514, hsa-miR-452-5p, hsa-miR-4521, hsa-miR-4537, hsa-miR-454-3p, hsa-miR-455-3p, hsa-miR-4635, hsa-miR-4638-3p, hsa-miR-4638-5p, hsa-miR-4649-3p, hsa-miR-4650-3p, hsa-miR-4650-5p, hsa-miR-4651, hsa-miR-4652-5p, hsa-miR-4661-3p, hsa-miR-4664-5p, hsa-miR-4666a-3p, hsa-miR-4667-5p, hsa-miR-4668-5p, hsa-miR-4671-3p, hsa-miR-4676-3p, hsa-miR-4678, hsa-miR-4679, hsa-miR-4684-5p, hsa-miR-4688,
hsa-miR-4690-3p, hsa-miR-4690-5p, hsa-miR-4691-5p, hsa-miR-4692, hsa-miR-4693-5p, hsa-miR-4695-3p, hsa-miR-4697-5p, hsa-miR-4699-3p, hsa-miR-4700-5p, hsa-miR-4704-3p, hsa-miR-4709-3p, hsa-miR-4712-5p, hsa-miR-4713-3p, hsa-miR-4716-3p, hsa-miR-4722-3p, hsa-miR-4722-5p, hsa-miR-4726-3p, hsa-miR-4728-3p, hsa-miR-4731-5p, hsa-miR-4733-5p, hsa-miR-4751, hsa-miR-4753-5p, hsa-miR-4755-5p, hsa-miR-4757-5p, hsa-miR-4761-5p,
hsa-miR-4762-3p, hsa-miR-4763-3p, hsa-miR-4768-3p, hsa-miR-4768-5p, hsa-miR-4772-3p, hsa-miR-4774-5p, hsa-miR-4781-5p, hsa-miR-4782-3p, hsa-miR-4782-5p, hsa-miR-4789-5p, hsa-miR-4793-5p, hsa-miR-4799-5p, hsa-miR-484, hsa-miR-485-5p, hsa-miR-486-3p, hsa-miR-486-5p, hsa-miR-494-3p, hsa-miR-495-3p, hsa-miR-495-5p, hsa-miR-497-5p, hsa-miR-499a-3p, hsa-miR-499b-3p, hsa-miR-5004-5p, hsa-miR-5006-3p, hsa-miR-5009-5p,
hsa-miR-5011-5p, hsa-miR-503-3p, hsa-miR-503-5p, hsa-miR-504-3p, hsa-miR-505-3p, hsa-miR-506-3p, hsa-miR-508-3p, hsa-miR-5088-3p, hsa-miR-5089-3p, hsa-miR-5092, hsa-miR-510-3p, hsa-miR-511-3p, hsa-miR-514a-3p, hsa-miR-514b-3p, hsa-miR-515-5p, hsa-miR-516b-5p, hsa-miR-5196-3p, hsa-miR-5197-3p, hsa-miR-519d-3p, hsa-miR-519d-5p, hsa-miR-519e-5p, hsa-miR-524-5p, hsa-miR-526b-3p, hsa-miR-542-3p, hsa-miR-543,
hsa-miR-544b, hsa-miR-545-3p, hsa-miR-548ac, hsa-miR-548ae-3p, hsa-miR-548ah-3p, hsa-miR-548ah-5p, hsa-miR-548aj-3p, hsa-miR-548am-3p, hsa-miR-548aq-3p, hsa-miR-548as-3p, hsa-miR-548au-3p, hsa-miR-548av-3p, hsa-miR-548az-5p, hsa-miR-548bb-3p, hsa-miR-548d-3p, hsa-miR-548g-3p, hsa-miR-548h-3p, hsa-miR-548j-3p, hsa-miR-548l, hsa-miR-548n, hsa-miR-548o-3p, hsa-miR-548t-5p, hsa-miR-548x-3p, hsa-miR-548z, hsa-miR-550b-2-5p,
hsa-miR-5571-3p, hsa-miR-5572, hsa-miR-5582-3p, hsa-miR-5584-5p, hsa-miR-5585-3p, hsa-miR-561-3p, hsa-miR-5680, hsa-miR-5685, hsa-miR-5691, hsa-miR-5692a, hsa-miR-5694, hsa-miR-5695, hsa-miR-5698, hsa-miR-5700, hsa-miR-5702, hsa-miR-5706, hsa-miR-573, hsa-miR-574-5p, hsa-miR-576-5p, hsa-miR-5787, hsa-miR-580-3p, hsa-miR-582-5p, hsa-miR-590-3p, hsa-miR-592, hsa-miR-6072,
hsa-miR-6078, hsa-miR-608, hsa-miR-6080, hsa-miR-6081, hsa-miR-6086, hsa-miR-6124, hsa-miR-6128, hsa-miR-6134, hsa-miR-6165, hsa-miR-619-3p, hsa-miR-619-5p, hsa-miR-623, hsa-miR-624-3p, hsa-miR-625-5p, hsa-miR-627-3p, hsa-miR-631, hsa-miR-637, hsa-miR-638, hsa-miR-642a-5p, hsa-miR-6499-3p, hsa-miR-6499-5p, hsa-miR-6501-5p, hsa-miR-6506-5p, hsa-miR-651-5p, hsa-miR-6513-3p,
hsa-miR-6513-5p, hsa-miR-652-3p, hsa-miR-655-5p, hsa-miR-656-3p, hsa-miR-658, hsa-miR-660-3p, hsa-miR-661, hsa-miR-663a, hsa-miR-665, hsa-miR-668-5p, hsa-miR-670-3p, hsa-miR-6716-5p, hsa-miR-6721-5p, hsa-miR-6722-3p, hsa-miR-6724-5p, hsa-miR-6727-3p, hsa-miR-6733-5p, hsa-miR-6736-3p, hsa-miR-6737-5p, hsa-miR-6739-5p, hsa-miR-6741-3p, hsa-miR-6742-3p, hsa-miR-6743-5p, hsa-miR-6744-3p, hsa-miR-6747-3p,
hsa-miR-6747-5p, hsa-miR-6750-5p, hsa-miR-6755-5p, hsa-miR-6756-3p, hsa-miR-6756-5p, hsa-miR-6758-3p, hsa-miR-6761-3p, hsa-miR-6764-5p, hsa-miR-6766-3p, hsa-miR-6766-5p, hsa-miR-6770-5p, hsa-miR-6773-5p, hsa-miR-6783-3p, hsa-miR-6783-5p, hsa-miR-6787-3p, hsa-miR-6791-3p, hsa-miR-6791-5p, hsa-miR-6792-3p, hsa-miR-6794-5p, hsa-miR-6801-3p, hsa-miR-6802-3p, hsa-miR-6805-3p, hsa-miR-6808-5p, hsa-miR-6810-3p, hsa-miR-6810-5p,
hsa-miR-6812-5p, hsa-miR-6816-3p, hsa-miR-6816-5p, hsa-miR-6817-3p, hsa-miR-6818-3p, hsa-miR-6819-5p, hsa-miR-6822-5p, hsa-miR-6823-5p, hsa-miR-6826-3p, hsa-miR-6829-3p, hsa-miR-6831-5p, hsa-miR-6832-3p, hsa-miR-6833-3p, hsa-miR-6838-5p, hsa-miR-6840-3p, hsa-miR-6846-5p, hsa-miR-6848-5p, hsa-miR-6850-3p, hsa-miR-6851-5p, hsa-miR-6852-5p, hsa-miR-6855-5p, hsa-miR-6867-5p, hsa-miR-6873-3p, hsa-miR-6877-5p, hsa-miR-6880-3p,
hsa-miR-6880-5p, hsa-miR-6884-3p, hsa-miR-6884-5p, hsa-miR-6890-3p, hsa-miR-6890-5p, hsa-miR-6891-3p, hsa-miR-6892-3p, hsa-miR-6893-5p, hsa-miR-7-1-3p, hsa-miR-7-2-3p, hsa-miR-7110-3p, hsa-miR-7112-5p, hsa-miR-7152-5p, hsa-miR-7155-5p, hsa-miR-7157-5p, hsa-miR-7160-5p, hsa-miR-7162-3p, hsa-miR-744-5p, hsa-miR-7515, hsa-miR-761, hsa-miR-765, hsa-miR-766-5p, hsa-miR-769-3p, hsa-miR-770-5p, hsa-miR-7843-3p,
hsa-miR-7847-3p, hsa-miR-7975, hsa-miR-7977, hsa-miR-8055, hsa-miR-8058, hsa-miR-8062, hsa-miR-8080, hsa-miR-8089, hsa-miR-8485, hsa-miR-875-3p, hsa-miR-876-3p, hsa-miR-885-3p, hsa-miR-887-3p, hsa-miR-887-5p, hsa-miR-892c-3p, hsa-miR-9-5p, hsa-miR-922, hsa-miR-92a-3p, hsa-miR-92b-3p, hsa-miR-93-3p, hsa-miR-93-5p, hsa-miR-935, hsa-miR-937-5p, hsa-miR-940, hsa-miR-942-5p,
hsa-miR-943, hsa-miR-944, hsa-miR-95-5p, hsa-miR-9500, hsa-miR-98-3p, hsa-miR-98-5p

microRNA set: endocardial cushion morphogenesis (GO:0003203)
